Transcription factor: ZNF576 (zinc finger protein 576)
Species: Homo sapiens
Database: ChEA3 tissue library, heart
Content: genes co-expressed with the factor in samples of this tissue

Co-expressed genes (300):
UBE2F, RTF2, HDDC2, EBNA1BP2, CCDC167, ARPC5L, EIF1, STOML2, ATOX1, PTS, DYRK4, RBM34, GET3, MRPS15, LENG1, NOP10, MRPL47, UBE2M, STK32C, LRRC23, C1orf50, SLC25A33, COX7A2, SIRAL1, AIMP1,
PSMB7, DDRGK1, ZFYVE21, PSME3, HEXIM2, MRPL17, ACTR5, TMEM219, NMB, PSME1, BOLA3, CTNNBL1, RP11-343C2.11, FAH, MON1A, CFAP36, TFPT, WDR25, COPS6, PRDX5, CD81, SNRPD2, RNF130, PARD6A, PUSL1,
SHLD1, TRNAU1AP, IFT54, WASHC3, ZNF622, SLC25A3, GLRX3, MTMR14, FSAF1, INTS9, PYCR2, S100A2, PSAP, TRAPPC2L, PDRG1, MRPL53, PEX11G, IMP4, PNPLA4, UQCR10, ZNF18, STX4, ZNF653, HTRA2, ZMAT2,
FLT3LG, AKAP8, DCPS, RABEPK, BCCIP, LAMTOR2, INO80B, RAD51C, ALKBH3, ARMC7, C11orf52, TERF2, TFB2M, SCO2, RMC1, CEP19, AC007192.4, PTPMT1, NUBP1, ADA, DAZAP1, PPAN, MAP7D1, CCDC61, ZFP69,
COX19, TMEM54, FAM149A, MTHFSD, CCDC47, TSKS, MAT2B, MARK2, BLVRA, ZHX1-C8orf76, PSEN2, COX7A1, OPTN, S100A6, TMEM39B, SCAMP3, RAB2A, NSL1, PBDC1, TMEM53, CLNS1A, IFT46, CHURC1, NSMCE2, HCST,
RP11-793H13.10, RAP1A, EAF2, CDK5RAP1, AURKC, RNF167, PMF1-BGLAP, PPM1M, ERAL1, MPHOSPH6, MRPS10, ZDHHC1, CHURC1-FNTB, SLC4A1AP, CCDC124, CHRAC1, NOC4L, PRPF4, MLH1, ARPC4-TTLL3, THOC5, MTIF3, KAT5, STRA13, RFX1,
IL34, CASTOR1, GFRA3, UQCRC1, SLC49A3, PPP6R2, MAGOH, C2CD2L, ANKDD1A, KRABD1, C8G, NAA80, BECN1, TUFM, KHK, CTU1, TRIM21, DNAJA2, NPM2, CTSF, BAIAP2, FAM229B, CCDC159, LYG1, COP1,
PMVK, SLC15A3, OCEL1, SPA17, RP11-468E2.4, TSLIG2, SNCG, ZNF707, SGF29, HAUS8, ZCWPW1, TDRD7, DCTN2, RTN2, TRAPPC13, GPX4, FBF1, VASP, TRIP4, EIPR1, MRPS11, C1orf54, TFIP11, SNX15, TSNAXIP1,
THOP1, TRIP10, KIF19, HYI, MBD2, PFN4, KLHDC9, IL2RB, CD247, CATSPER3, GTF3C6, FUZ, POMGNT1, MRPS22, CNTN2, C12orf43, TXNRD3, ZNF777, RNF135, RMDN3, DMAP1, PSMC4, JMJD4, DDX24, ASIP,
HMCES, ZDHHC7, DHDDS, LIPT2, TMEM222, ABCF2, SKAP1, ZMYND15, TOE1, DHRS12, HTATIP2, PSMB2, MSL3, EXOSC5, C10orf95, NUB1, PRMT2, YJU2, ZNF143, PQBP1, LRRC27, GRB2, MCF2, PLA2G12B, CEACAM21,
SPMIP6, SUPV3L1, CCDC158, RRP36, UFSP2, SPIN2B, IGHV5-51, P2RX5, PDE4A, ILKAP, MANBAL, PMFBP1, TREM2, MAP3K10, THYN1, TMEM63C, PRRG2, FAM81B, PRMT1, TMEM8B, VBP1, IL36R, INMT-MINDY4, RASGRP4, CD3E,
AGMO, MBD4, GOSR2, AC002985.3, CRTAM, ZNF34, SPAG7, ATP5MF-PTCD1, MUL1, ATXN10, LHPP, CREB3, CAPZB, NCAPH2, MYL2, CDKN2AIP, NHEJ1, UROD, TMED1, SMUG1, LRRC34, PCYT2, ZNF222, DALRD3, PAK1IP1
